Organism: Homo sapiens
Source: miEAA, HMDD precursor

microRNAs (7):
- hsa-mir-125a
- hsa-mir-145
- hsa-mir-15a
- hsa-mir-15b
- hsa-mir-21
- hsa-mir-320a
- hsa-mir-378a

microRNA set: Colorectal Adenoma
